Phenotype: Retrobulbar optic neuritis
Species: Homo sapiens
Database: Human Phenotype Ontology gene annotations
Description: Optic neuritis that occurs in the section of the optic nerve located behind the eyeball.
Identifier: HP:0100654
Synonyms: Retrobulbar neuritis
Parent terms: is a Optic neuritis

Genes with this phenotype in their diseases (18):
- C4A (complement C4A (Chido/Rodgers blood group)): Behçet disease (ORPHA:117, occasional)
- CCR1 (C-C motif chemokine receptor 1): Behçet disease (ORPHA:117, occasional)
- ERAP1 (endoplasmic reticulum aminopeptidase 1): Behçet disease (ORPHA:117, occasional)
- FAS (Fas cell surface death receptor): Behçet disease (ORPHA:117, occasional)
- HLA-B (major histocompatibility complex, class I, B): Behçet disease (ORPHA:117, occasional)
- IFNGR1 (interferon gamma receptor 1): Behçet disease (ORPHA:117, occasional)
- IL10 (interleukin 10): Behçet disease (ORPHA:117, occasional)
- IL12A (interleukin 12A): Behçet disease (ORPHA:117, occasional)
- IL12A-AS1 (IL12A antisense RNA 1): Behçet disease (ORPHA:117, occasional)
- IL23R (interleukin 23 receptor): Behçet disease (ORPHA:117, occasional)
- KLRC4 (killer cell lectin like receptor C4): Behçet disease (ORPHA:117, occasional)
- MEFV (MEFV innate immunity regulator, pyrin): Behçet disease (ORPHA:117, occasional)
- NLRP3 (NLR family pyrin domain containing 3): CINCA syndrome (ORPHA:1451, occasional)
- NOD2 (nucleotide binding oligomerization domain containing 2): Blau syndrome (ORPHA:90340, occasional)
- PRORP (protein only RNase P catalytic subunit): combined oxidative phosphorylation deficiency 54 (OMIM:619737, 1/8)
- STAT4 (signal transducer and activator of transcription 4): Behçet disease (ORPHA:117, occasional)
- TLR4 (toll like receptor 4): Behçet disease (ORPHA:117, occasional)
- UBAC2 (UBA domain containing 2): Behçet disease (ORPHA:117, occasional)
